# PD227490

Organism: Homo sapiens
Source: Probes & Drugs

Targets (7):
- ALDH1A1 (aldehyde dehydrogenase 1 family member A1): biochemical pActivity 5.0
- AMPC: biochemical pActivity 4.55
- FFP: biochemical pActivity 4.25
- HPGD (15-hydroxyprostaglandin dehydrogenase): biochemical pActivity 4.8
- IMPA1 (inositol monophosphatase 1): biochemical pActivity 4.55
- SMN1 (survival of motor neuron 1, telomeric): biochemical pActivity 4.95
- TAAR1 (trace amine associated receptor 1): cellular pActivity 6.09
